GOBP_TOR_SIGNALING
Mus musculus, MSigDB 2026.2.Mm, GO biological process

TOR signaling

Exact source: GO:0031929

Members (208):
Akt1, Akt1s1, Akt3, Alg13, Araf, Arf5, Armh4, Atm, Atp6ap1, Atp6v0c, Atp6v0d1, Atp6v1a, Atp6v1d, Atp6v1e1, Atxn3, Bmal1, Btrc, C9orf72, Card11, Castor1, Castor2, Ccdc88a, Ccl5, Clec16a, Cntnap2,
Cryba1, Csnk1a1, Ctns, Cul1, Cul3, Ddit4, Depdc5, Deptor, Dgkq, Disc1, Dyrk3, Eif4ebp1, Eif4ebp2, Endog, Ep300, Epm2a, Eva1a, F10, F3, F7, Fam83d, Fbxo9, Flcn, Fnip1, Fnip2,
Foxp1, Gabarap, Gas6, Gata3, Gba1, Gna12, Golph3, Gpat3, Gpr137, Gpr137b, Gpr137c, Gpr155, Gpr180, Gsk3a, Gsk3b, Gusb, Hdac3, Hif1a, Htr6, Icmt, Igbp1, Igbp1b, Ins1, Ins2, Itfg2,
Kdr, Kics2, Klhl22, Kptn, Lamtor1, Lamtor2, Lamtor3, Lamtor4, Lamtor5, Larp1, Lars1, Lep, Lin28a, Lipa, Mapk3, Mapkap1, Mapkapk5, Mat2a, Meak7, Mfsd8, Minar1, Mios, Mlst8, Mtm1, Mtor,
Nckap1l, Nlk, Nmt1, Npc1, Nprl2, Nprl3, Ogt, Otub1, Otud5, Otud7b, Pdcd6, Peli1, Pih1d1, Pik3ca, Pim1, Pink1, Pip4p1, Pkhd1, Ppdpf, Prex1, Prex2, Prkaa1, Prkaa2, Prkaca, Prkacb,
Prmt1, Prr5, Prr5l, Psenen, Pten, Rbx1, Reln, Rheb, Rhebl1, Rictor, Rnf152, Rnf167, Ros1, Rps6, Rps6ka1, Rps6ka2, Rps6ka3, Rps6ka4, Rps6ka5, Rps6ka6, Rps6kb1, Rps6kb2, Rptor, Rraga, Rragb,
Rragc, Rragd, Samtor, Sar1a, Sar1b, Sec13, Seh1l, Sesn1, Sesn2, Sesn3, Sh3bp4, Shq1, Sik3, Sirt1, Slc38a9, Slc7a1, Slc7a3, Smcr8, Spaar, Src, Srms, Stambpl1, Sting1, Stk11, Syap1,
Syk, Szt2, Tbc1d7, Tbck, Tbk1, Tiprl, Tmem127, Tnfaip8l1, Traf2, Trem2, Tsc1, Tsc2, Tti1, Tulp3, Ube2d1, Ube2n, Ube2w, Ube3a, Ubr1, Ubr2, Usp32, Usp4, Usp7, Usp9x, Vhl,
Wac, Wdr24, Wdr59, Xbp1, Ywhag, Ywhaz, Zdhhc3, Zmpste24
